# paranasal sinus disease

Organism: Rattus norvegicus
Source: Rat Genome Database disease ontology annotations
Evidence codes: ISO sequence orthology

Diseases affecting or involving the PARANASAL SINUSES and generally manifesting as inflammation, abscesses, cysts, or tumors.

Genes annotated directly (1):
- Hbb-b1 (hemoglobin, beta adult major chain): ISO PMID:25728620

Further genes annotated to more specific terms (97):
Il13, Il1rn, Cflar, Anxa2, Cxcl6, Gpx3, Cd274, Ptgdr2, Il21, C4a, Igf1, Muc5b, Prdm1, Tnf, Il1rl1, Irak4, Cyp27b1, Anxa1, Ptgds, Muc5ac, Sftpa1, Mir19a, Serpine1, Cyp24a1, Il1b,
Il22ra1, Cdhr3, Tlr9, Cdkn1a, Tlr2, Mmp9, Spink5, Cd8a, Ccdc39, Il5, Tlr3, Scnn1g, Pip, C3, Prg2, Il2, Lta, Oxr1, Il6, Pdgfb, Dkc1, Tlr6, Prkra, Il4, Stat3,
Mbl2, Il17f, Tlr8, Scgb3a2, Plaur, Ptgs2, Abcb1a, Il10, Ppp1r9b, Sox2, Il17a, Dnah1, Maml3, Crlf2, Met, Cftr, Tp53, Tlr7, Pax3, Tlr4, Pcdh1, Tlr5, Prdx6, Ccl7, Glcci1,
Il22, Alox5, Fas, Nr3c1, Smarcb1, Sftpd, Ccl20, Tslp, Azgp1, RT1-Bb, Plau, Ltc4s, Jak3, Stat5b, Clu, Hgf, Rora, Cfb, Csta, Ccl4, Chia, Prnp

Identifier: DOID:1352
Synonyms: disorder of nasal sinus; paranasal sinus diseases
Parent terms: is a nose disease
Child terms with annotated genes: sinusitis (80); Paranasal Sinus Neoplasms (18)
